Organism: Homo sapiens
Source: Harmonizome dataset GeneRIF Biological Term Annotations
Set type: biological term
Association: gene-biological term associations from literature-supported statements describing functions of genes
Measurement: association by literature curation

Genes (36):
- HSD17B1 (hydroxysteroid 17-beta dehydrogenase 1)
- TP53 (tumor protein p53)
- AR (androgen receptor)
- IL6 (interleukin 6)
- CDKN1A (cyclin dependent kinase inhibitor 1A)
- EGFR (epidermal growth factor receptor)
- MMP2 (matrix metallopeptidase 2)
- CTH (cystathionine gamma-lyase)
- APOD (apolipoprotein D)
- TNF (tumor necrosis factor)
- STEAP1 (STEAP family member 1)
- MMP14 (matrix metallopeptidase 14)
- PRDX1 (peroxiredoxin 1)
- UCN (urocortin)
- PFKFB4 (6-phosphofructo-2-kinase/fructose-2,6-biphosphatase 4)
- HSD17B2 (hydroxysteroid 17-beta dehydrogenase 2)
- NFKB1 (nuclear factor kappa B subunit 1)
- ESR1 (estrogen receptor 1)
- UGT1A4 (UDP glucuronosyltransferase family 1 member A4)
- RDH12 (retinol dehydrogenase 12)
- IL1A (interleukin 1 alpha)
- LDLR (low density lipoprotein receptor)
- AKR1C2 (aldo-keto reductase family 1 member C2)
- BCL2 (BCL2 apoptosis regulator)
- SNAI2 (snail family transcriptional repressor 2)
- CBS (cystathionine beta-synthase)
- AKR1C1 (aldo-keto reductase family 1 member C1)
- CYP19A1 (cytochrome P450 family 19 subfamily A member 1)
- VCAN (versican)
- JUN (Jun proto-oncogene, AP-1 transcription factor subunit)
- HIF1A (hypoxia inducible factor 1 subunit alpha)
- CYP3A4 (cytochrome P450 family 3 subfamily A member 4)
- PTGS2 (prostaglandin-endoperoxide synthase 2)
- SRD5A1 (steroid 5 alpha-reductase 1)
- PRSS8 (serine protease 8)
- HSD3B1 (hydroxy-delta-5-steroid dehydrogenase, 3 beta- and steroid delta-isomerase 1)

Gene list: dihydrotestosterone
